Gene list: occult macular dystrophy
Species: Homo sapiens
Database: Harmonizome dataset DISEASES Text-mining Gene-Disease Association Evidence Scores
Description: A macular degeneration that is characterized by a central cone dysfunction leading to a loss of vision with a normal fundus and normal fluorescein angiography findings. (Human Disease Ontology, DOID_0050578)
Set type: disease
Association: gene-disease associations from automated text-mining of biomedical literature
Measurement: association by text-mining

Genes (7):
RP1L1, OMD, PCM1, MSRA, ABCA4, RING1, GATA4
